Disease: HIV encephalitis
Species: Homo sapiens
Database: DisGeNET, all sources
UMLS: C0276548
Class: Disease or Syndrome

Score 0.1 to 0.3 (1):
- CDK5 (cyclin dependent kinase 5)

Score below 0.1, mostly text-mined (42):
CD9, CCL2, TMED2, TPPP, CHP1, NRSN1, H3P19, ADA, ADAM10, AIF1, APOE, APP, CD40, CD40LG, CLU, CSF2, E2F1, FGF1, HMOX1, IGF2R, ITIH4, LAMC2, LIG4, NOS2, OPRM1,
PRKN, PAWR, PDGFB, CCL8, SPP1, SST, TNF, TNFRSF1A, XRCC5, ZNF175, F2RL3, CREB5, DCLRE1C, MUL1, CBLL2, PWAR4, MIR146A
